Organism: Homo sapiens
Source: TFLink, small-scale evidence

Targets (7):
- CDH1 (cadherin 1): chromatin immunoprecipitation assay, inferred by curator [GTRD, IntAct_via_DoRothEA]; PMID 27924024, 24234451, 24434208
- COL1A2 (collagen type I alpha 2 chain): chromatin immunoprecipitation assay, inferred by curator [GTRD, IntAct_via_DoRothEA]; PMID 27924024, 24234451, 24434208
- DDX18 (DEAD-box helicase 18): chromatin immunoprecipitation assay, inferred by curator [GTRD, IntAct_via_DoRothEA, ReMap]; PMID 29126285, 27924024, 24234451, 24434208
- GADD45A (growth arrest and DNA damage inducible alpha): chromatin immunoprecipitation assay, inferred by curator [GTRD, IntAct_via_DoRothEA, ReMap]; PMID 29126285, 27924024, 24234451, 24434208
- NDRG1 (N-myc downstream regulated 1): chromatin immunoprecipitation assay, inferred by curator [GTRD, IntAct_via_DoRothEA]; PMID 27924024, 24234451, 24434208
- SOX2 (SRY-box transcription factor 2): chromatin immunoprecipitation assay, inferred by curator [GTRD, IntAct_via_DoRothEA]; PMID 23540691, 27924024, 24234451
- TFF1 (trefoil factor 1): chromatin immunoprecipitation assay, inferred by curator [GTRD, IntAct_via_DoRothEA, ReMap]; PMID 29126285, 27924024, 24234451, 24434208

Transcription factor: SMARCC1 (SWI/SNF related BAF chromatin remodeling complex subunit C1)
